Organism: Xenopus laevis
Source: Xenbase phenotype annotations

Genes whose perturbation gives this phenotype (16):
- xbp1.S (X-box binding protein 1 S homeolog): morpholino injection PMID:33098302; mRNA injection PMID:33098302
- sdc4.S (syndecan 4 S homeolog): morpholino injection PMID:27235146
- sfrp5.L (secreted frizzled-related protein 5 L homeolog): morpholino injection PMID:18981481
- smarca5.S (SNF2 related chromatin remodeling ATPase 5 S homeolog): morpholino injection PMID:16169710
- sdc4.L (syndecan 4 L homeolog): morpholino injection PMID:27235146
- sfrp5.S (secreted frizzled-related protein 5 S homeolog): morpholino injection PMID:18981481
- smarca5.L (SNF2 related chromatin remodeling ATPase 5 L homeolog): morpholino injection PMID:16169710
- celf1.S (CUGBP Elav-like family member 1 S homeolog): morpholino injection PMID:27144987
- xbp1.L (X-box binding protein 1 L homeolog): morpholino injection PMID:33098302; mRNA injection PMID:33098302
- rspo2.S (R-spondin 2 S homeolog): morpholino injection PMID:38307837
- celf1.L (CUGBP Elav-like family member 1 L homeolog): morpholino injection PMID:27144987
- fzd7.L (frizzled class receptor 7 L homeolog): morpholino injection PMID:23562607
- rspo2.L (R-spondin 2 L homeolog): morpholino injection PMID:38307837
- fzd7.S (frizzled class receptor 7 S homeolog): morpholino injection PMID:23562607
- hhex.L (hematopoietically expressed homeobox L homeolog): mRNA injection PMID:16936074
- hhex.S (hematopoietically expressed homeobox S homeolog): mRNA injection PMID:16936074

Phenotype: abnormal foregut morphology
Any unspecified morphological anomaly of the foregut, such as, for example, abnormal shape or colour.
Identifier: XPO:0101788
Synonyms: abnormal morphology of foregut
